# anti-sigma factor antagonist activity

Organism: Pseudomonas aeruginosa PAO1
Source: Gene Ontology annotations
Aspect: molecular function
Evidence codes: IBA biological aspect of ancestor

The function of binding to an anti-sigma factor and stopping, preventing or reducing the rate of its activity.

Genes annotated directly (2):
- PA2797 (hypothetical protein): enables, IBA
- PA3347 (hypothetical protein): enables, IBA

Identifier: GO:0043856
Synonyms: anti-anti-sigma factor activity
Parent terms: is a transcription regulator activity
